RIPK4 (Homo sapiens): relations recorded in curated interaction databases

RIPK4 interacts with ABCD3 (IntAct/BioGRID) [PMID 26972000]; ABCE1 (IntAct/BioGRID) [PMID 26972000]; ABCF1 (IntAct/BioGRID) [PMID 32707033]; ACLY (IntAct/BioGRID) [PMID 26972000]; ACO2 (IntAct/BioGRID) [PMID 32707033]; ACRBP (BioGRID) [PMID 33961781]; ACVR2B (BioGRID) [PMID 33961781]; AFG2A (IntAct/BioGRID) [PMID 26972000]; AFG2B (IntAct/BioGRID) [PMID 26972000, 28514442, 33961781]; AFG3L2 (IntAct/BioGRID) [PMID 26972000]; AGK (IntAct/BioGRID) [PMID 26972000]; AGPS (IntAct/BioGRID) [PMID 26972000]; AGT (IntAct/BioGRID) [PMID 28514442, 33961781]; AHSA1 (IntAct/BioGRID) [PMID 32707033]; AHSG (IntAct/BioGRID) [PMID 32707033]; AIFM1 (IntAct/BioGRID) [PMID 26972000]; AIRIM (IntAct/BioGRID) [PMID 26972000]; AK2 (BioGRID) [PMID 26972000]; AKAP12 (IntAct/BioGRID) [PMID 26972000]; AKAP8L (BioGRID) [PMID 29435596]; ALDH2 (IntAct/BioGRID) [PMID 32707033]; ALDH7A1 (IntAct/BioGRID) [PMID 32707033]; ALG1 (IntAct/BioGRID) [PMID 26972000]; AMBRA1 (IntAct/BioGRID) [PMID 26972000]; ANK2 (IntAct) [PMID 35914814].
RIPK4 interacts with ANK3 (IntAct) [PMID 35914814]; ANKRD6 (IntAct) [PMID 35914814]; ANXA5 (IntAct/BioGRID) [PMID 32707033]; ARAF (IntAct/BioGRID) [PMID 26972000]; ARHGDIA (IntAct/BioGRID) [PMID 32707033]; ARL6IP1 (BioGRID) [PMID 26972000]; ARMC5 (IntAct/BioGRID) [PMID 26972000]; ARMCX5 (IntAct/BioGRID) [PMID 26972000]; ASB3 (IntAct) [PMID 35914814]; ATAD3A (IntAct/BioGRID) [PMID 26972000]; ATAD3B (IntAct/BioGRID) [PMID 26972000]; ATP1A1 (IntAct/BioGRID) [PMID 32707033]; ATP5F1A (BioGRID) [PMID 29435596]; ATP5F1C (IntAct/BioGRID) [PMID 26972000]; AURKB (IntAct/BioGRID) [PMID 26972000]; AVIL (IntAct/BioGRID) [PMID 28514442, 33961781]; BAG2 (IntAct/BioGRID) [PMID 26972000]; BAG5 (IntAct/BioGRID) [PMID 26972000]; BAG6 (IntAct/BioGRID) [PMID 26972000]; BASP1 (IntAct/BioGRID) [PMID 32707033]; BBS7 (IntAct/BioGRID) [PMID 28514442, 33961781]; BCLAF1 (IntAct/BioGRID) [PMID 32707033]; BIRC2 (IntAct/BioGRID) [PMID 21931591]; BIRC3 (IntAct/BioGRID) [PMID 21931591]; BTRC (IntAct/BioGRID) [PMID 26091241, 26972000, 29435596, 33961781, 35914814].
RIPK4 interacts with CAD (IntAct/BioGRID) [PMID 26972000]; CADM1 (IntAct/BioGRID) [PMID 32707033]; CALM2 (IntAct) [PMID 26972000]; CALR (IntAct/BioGRID) [PMID 32707033]; CAND1 (IntAct/BioGRID) [PMID 26972000]; CANX (IntAct/BioGRID) [PMID 32707033]; CARS2 (IntAct) [PMID 35914814]; CBR1 (IntAct/BioGRID) [PMID 32707033]; CCDC138 (IntAct/BioGRID) [PMID 26972000]; CCDC47 (IntAct/BioGRID) [PMID 26972000]; CCT2 (IntAct/BioGRID) [PMID 26972000]; CCT3 (IntAct/BioGRID) [PMID 26972000]; CCT8 (IntAct/BioGRID) [PMID 26972000]; CD79B (IntAct/BioGRID) [PMID 28514442, 33961781]; CDC37 (IntAct/BioGRID) [PMID 26972000, 29435596]; CDC42EP1 (IntAct/BioGRID) [PMID 26972000]; CDC7 (IntAct/BioGRID) [PMID 26972000]; CDIPT (IntAct/BioGRID) [PMID 26972000]; CDK5RAP1 (IntAct/BioGRID) [PMID 26972000]; CDKAL1 (IntAct/BioGRID) [PMID 26972000]; CEP78 (IntAct/BioGRID) [PMID 26972000]; CHP1 (IntAct/BioGRID) [PMID 26972000]; CIAO2B (IntAct/BioGRID) [PMID 26972000]; CIRBP (IntAct/BioGRID) [PMID 32707033]; CKMT1A (IntAct) [PMID 26972000].
RIPK4 interacts with CKMT1B (IntAct) [PMID 26972000]; CLN6 (IntAct/BioGRID) [PMID 26972000]; CLPB (IntAct/BioGRID) [PMID 26972000]; CLTC (IntAct) [PMID 35914814]; CLUH (IntAct/BioGRID) [PMID 26972000]; CNP (IntAct/BioGRID) [PMID 26972000]; CNPY2 (IntAct/BioGRID) [PMID 32707033]; COPA (BioGRID) [PMID 26972000]; COPB1 (IntAct/BioGRID) [PMID 26972000]; COQ8A (IntAct/BioGRID) [PMID 26972000]; COX20 (IntAct/BioGRID) [PMID 26972000]; CPT1A (BioGRID) [PMID 26972000]; CS (IntAct/BioGRID) [PMID 32707033]; CSNK1A1 (IntAct/BioGRID) [PMID 26972000]; CSNK1D (IntAct/BioGRID) [PMID 26972000]; CSNK1E (IntAct/BioGRID) [PMID 26972000]; CTBP1 (IntAct) [PMID 35914814]; CUL1 (IntAct/BioGRID) [PMID 26972000, 29435596]; CYB5R3 (IntAct/BioGRID) [PMID 32707033]; DDX52 (BioGRID) [PMID 26972000]; DDX54 (IntAct/BioGRID) [PMID 26972000]; DHRS7B (IntAct/BioGRID) [PMID 26972000]; DNAJA1 (IntAct/BioGRID) [PMID 26972000]; DNAJA2 (IntAct/BioGRID) [PMID 26972000]; DNAJA3 (IntAct/BioGRID) [PMID 26972000].
RIPK4 interacts with DNAJA4 (IntAct/BioGRID) [PMID 26972000]; DNAJB1 (IntAct/BioGRID) [PMID 26972000]; DNAJB11 (IntAct/BioGRID) [PMID 26972000]; DNAJB12 (IntAct/BioGRID) [PMID 26972000]; DNAJB14 (IntAct/BioGRID) [PMID 26972000]; DNAJB6 (IntAct/BioGRID) [PMID 26972000]; DNAJC7 (IntAct/BioGRID) [PMID 26972000]; DPM1 (IntAct/BioGRID) [PMID 26972000]; DVL2 (IntAct/DIP) [PMID 23371553]; ECD (IntAct/BioGRID) [PMID 26972000]; ECI2 (IntAct/BioGRID) [PMID 26972000]; ECT2 (IntAct/BioGRID) [PMID 26972000]; EDEM3 (IntAct/BioGRID) [PMID 26972000]; EIF2S3 (IntAct/BioGRID) [PMID 32707033]; EIF5A (IntAct/BioGRID) [PMID 32707033]; EMD (IntAct/BioGRID) [PMID 26972000]; ENPP6 (IntAct/BioGRID) [PMID 26186194, 28514442, 33961781]; EPB41L3 (IntAct/BioGRID) [PMID 32707033]; ERAL1 (IntAct/BioGRID) [PMID 26972000]; ERBIN (IntAct/BioGRID) [PMID 26972000]; ERO1A (IntAct/BioGRID) [PMID 32707033]; ESD (IntAct/BioGRID) [PMID 32707033]; ESS2 (IntAct/BioGRID) [PMID 26972000]; ESYT2 (BioGRID) [PMID 26972000]; EXOC2 (IntAct/BioGRID) [PMID 26972000].
RIPK4 interacts with FAF2 (IntAct/BioGRID) [PMID 26972000]; FAR1 (IntAct/BioGRID) [PMID 26972000]; FARP1 (IntAct/BioGRID) [PMID 26972000]; FARP2 (IntAct/BioGRID) [PMID 26972000]; FARSA (IntAct/BioGRID) [PMID 26972000]; FBXW11 (IntAct/BioGRID) [PMID 26972000, 29435596, 32707033, 33961781, 35914814]; FECH (IntAct/BioGRID) [PMID 26972000]; FKBP1A (IntAct/BioGRID) [PMID 32707033]; FKBP3 (IntAct/BioGRID) [PMID 32707033]; FKBP4 (IntAct/BioGRID) [PMID 32707033]; FKBP5 (IntAct/BioGRID) [PMID 26972000]; FKBP8 (IntAct/BioGRID) [PMID 26972000]; FLII (IntAct/BioGRID) [PMID 26972000]; FSCN1 (IntAct/BioGRID) [PMID 32707033]; FSD1L (BioGRID) [PMID 29435596]; FTO (BioGRID) [PMID 33961781]; FUBP1 (IntAct/BioGRID) [PMID 32707033]; GART (IntAct/BioGRID) [PMID 26972000]; GATD3 (IntAct) [PMID 32707033]; GBA1 (IntAct/BioGRID) [PMID 26972000]; GBF1 (IntAct/BioGRID) [PMID 26972000]; GCN1 (IntAct/BioGRID) [PMID 26972000]; GDI2 (IntAct/BioGRID) [PMID 32707033]; GLA (IntAct/BioGRID) [PMID 26972000]; GLG1 (IntAct/BioGRID) [PMID 26972000].
RIPK4 interacts with GOT2 (IntAct/BioGRID) [PMID 32707033]; GPC3 (IntAct/BioGRID) [PMID 26972000]; GPC4 (IntAct/BioGRID) [PMID 26972000]; GPI (IntAct/BioGRID) [PMID 32707033]; GPRASP2 (IntAct/BioGRID) [PMID 26972000]; GPSM3 (IntAct/BioGRID) [PMID 32296183]; GTF2I (IntAct/BioGRID) [PMID 26972000]; GTF3C3 (IntAct/BioGRID) [PMID 26972000]; GTPBP6 (IntAct/BioGRID) [PMID 26972000]; H1-1 (IntAct/BioGRID) [PMID 30021884]; HADHA (IntAct/BioGRID) [PMID 26972000]; HADHB (IntAct/BioGRID) [PMID 26972000]; HAVCR2 (IntAct/BioGRID) [PMID 28514442, 33961781]; HAX1 (IntAct/BioGRID) [PMID 26972000]; HDGF (IntAct/BioGRID) [PMID 32707033]; HELLS (BioGRID) [PMID 26972000]; HIF1AN (IntAct/BioGRID) [PMID 26972000, 28514442, 33961781]; HIGD1A (IntAct/BioGRID) [PMID 26972000]; HIGD2A (IntAct/BioGRID) [PMID 26972000]; HLA-B (BioGRID) [PMID 26972000]; HMGB1 (IntAct/BioGRID) [PMID 32707033]; HMGB2 (IntAct/BioGRID) [PMID 32707033]; HMGN1 (IntAct/BioGRID) [PMID 32707033]; HNRNPK (IntAct/BioGRID) [PMID 26972000]; HSP90AA1 (IntAct/BioGRID) [PMID 26972000, 29435596, 33961781].
RIPK4 interacts with HSP90AA4P (IntAct) [PMID 26972000]; HSP90AA5P (BioGRID) [PMID 33961781]; HSP90AB1 (BioGRID) [PMID 29435596]; HSP90B1 (IntAct/BioGRID) [PMID 32707033]; HSPA4 (IntAct/BioGRID) [PMID 26972000]; HSPA4L (IntAct/BioGRID) [PMID 26972000]; HSPA5 (IntAct) [PMID 35914814]; HSPA6 (IntAct/BioGRID) [PMID 26972000]; HSPA8 (IntAct/BioGRID) [PMID 26972000]; HSPB1 (BioGRID) [PMID 26972000]; HSPD1 (IntAct/BioGRID) [PMID 26972000]; HUWE1 (IntAct/BioGRID) [PMID 26972000]; HYOU1 (IntAct/BioGRID) [PMID 32707033]; IKBKG (IntAct/BioGRID) [PMID 26972000]; ILK (IntAct/BioGRID) [PMID 26972000]; IPO4 (IntAct/BioGRID) [PMID 26972000]; IQGAP3 (IntAct/BioGRID) [PMID 26972000]; IQSEC1 (IntAct/BioGRID) [PMID 26972000]; IRAK1 (IntAct/BioGRID) [PMID 26972000]; IRS4 (IntAct/BioGRID) [PMID 26972000]; JAGN1 (IntAct/BioGRID) [PMID 26972000]; JPH1 (IntAct/BioGRID) [PMID 26972000]; KANK2 (IntAct/BioGRID) [PMID 26972000]; KATNAL2 (IntAct/BioGRID) [PMID 26972000]; KHSRP (IntAct/BioGRID) [PMID 32707033].
RIPK4 interacts with KLC1 (IntAct/BioGRID) [PMID 26972000]; KPNA1 (IntAct) [PMID 35914814]; KSR1 (IntAct/BioGRID) [PMID 26972000]; LCN2 (IntAct/BioGRID) [PMID 32707033]; LEMD3 (IntAct/BioGRID) [PMID 26972000]; LINC01537 (BioGRID) [PMID 36358656]; LPCAT1 (IntAct/BioGRID) [PMID 26972000]; LRBA (IntAct/BioGRID) [PMID 26972000]; LRP6 (IntAct/DIP) [PMID 23371553]; LRRC41 (IntAct/BioGRID) [PMID 26972000]; LRRC59 (IntAct/BioGRID) [PMID 26972000]; MACF1 (IntAct) [PMID 35914814]; MADD (IntAct/BioGRID) [PMID 26972000, 33961781]; MAGED1 (IntAct/BioGRID) [PMID 26972000]; MAGI2 (IntAct) [PMID 35914814]; MAIP1 (IntAct/BioGRID) [PMID 26972000]; MAP7D3 (IntAct/BioGRID) [PMID 26972000]; MAPKAP1 (IntAct/BioGRID) [PMID 26972000]; MARCHF7 (IntAct/BioGRID) [PMID 26972000]; MARCKS (IntAct/BioGRID) [PMID 32707033]; MARCKSL1 (IntAct/BioGRID) [PMID 32707033]; MDH2 (IntAct/BioGRID) [PMID 32707033]; MDN1 (IntAct/BioGRID) [PMID 26972000]; METAP2 (IntAct/BioGRID) [PMID 26972000]; MIA3 (IntAct/BioGRID) [PMID 26972000].
RIPK4 interacts with MIB1 (IntAct) [PMID 35914814]; MICOS13 (IntAct/BioGRID) [PMID 26972000]; MICU1 (IntAct) [PMID 35914814]; MLF2 (IntAct/BioGRID) [PMID 26972000]; MRPL23 (BioGRID) [PMID 26972000]; MRPL48 (IntAct/BioGRID) [PMID 26972000]; MT-CO2 (IntAct/BioGRID) [PMID 26972000]; MTHFD1 (IntAct/BioGRID) [PMID 26972000]; MTHFD1L (IntAct/BioGRID) [PMID 26972000]; MTPAP (IntAct/BioGRID) [PMID 26972000]; MTPN (IntAct) [PMID 35914814]; MTR (BioGRID) [PMID 26972000]; MYO1E (IntAct) [PMID 35914814]; NAA16 (IntAct/BioGRID) [PMID 26972000]; NAP1L1 (IntAct/BioGRID) [PMID 26972000]; NAPA (IntAct) [PMID 35914814]; NASP (IntAct/BioGRID) [PMID 32707033]; NCAPD3 (IntAct/BioGRID) [PMID 26972000]; NDUFA10 (IntAct/BioGRID) [PMID 26972000]; NDUFA4 (IntAct/BioGRID) [PMID 26972000]; NDUFA8 (IntAct/BioGRID) [PMID 26972000]; NDUFA9 (IntAct/BioGRID) [PMID 26972000]; NDUFAF4 (BioGRID) [PMID 26972000]; NDUFB10 (IntAct/BioGRID) [PMID 26972000]; NDUFB4 (IntAct/BioGRID) [PMID 26972000].
RIPK4 interacts with NF2 (IntAct/BioGRID) [PMID 26972000]; NFXL1 (IntAct/BioGRID) [PMID 26972000]; NOB1 (IntAct/BioGRID) [PMID 26972000]; NTPCR (IntAct/BioGRID) [PMID 26972000]; NUCKS1 (IntAct/BioGRID) [PMID 32707033]; NUP133 (BioGRID) [PMID 26972000]; OSBPL8 (IntAct/BioGRID) [PMID 26972000]; P4HA1 (IntAct/BioGRID) [PMID 26972000]; PADI2 (IntAct) [PMID 35914814]; PAF1 (IntAct/BioGRID) [PMID 26972000]; PAICS (IntAct/BioGRID) [PMID 32707033]; PARK7 (IntAct/BioGRID) [PMID 32707033]; PCNA (IntAct/BioGRID) [PMID 32707033]; PDIA4 (IntAct/BioGRID) [PMID 32707033]; PDIA6 (IntAct/BioGRID) [PMID 32707033]; PEBP1 (IntAct/BioGRID) [PMID 32707033]; PELO (IntAct/BioGRID) [PMID 26972000]; PFAS (IntAct/BioGRID) [PMID 26972000]; PFKM (IntAct/BioGRID) [PMID 26972000]; PGD (IntAct/BioGRID) [PMID 32707033]; PGK1 (IntAct/BioGRID) [PMID 32707033]; PHKA1 (BioGRID) [PMID 26972000]; PHLDB3 (IntAct/BioGRID) [PMID 26972000]; PID1 (BioGRID) [PMID 33961781]; PIK3R1 (IntAct/BioGRID) [PMID 26972000].
RIPK4 interacts with PIK3R3 (IntAct/BioGRID) [PMID 26972000]; PIK3R4 (IntAct/BioGRID) [PMID 26972000]; PISD (IntAct/BioGRID) [PMID 26972000]; PJA2 (IntAct/BioGRID) [PMID 26972000]; PNKD (IntAct/BioGRID) [PMID 26972000]; POF1B (IntAct/BioGRID) [PMID 32707033]; POLE (IntAct/BioGRID) [PMID 26972000]; POLR1C (BioGRID) [PMID 26972000]; POLR2B (IntAct/BioGRID) [PMID 26972000]; POLR3B (IntAct/BioGRID) [PMID 26972000]; PPP2R1A (IntAct/BioGRID) [PMID 26972000]; PPP5C (IntAct/BioGRID) [PMID 26972000]; PPP6C (IntAct/BioGRID) [PMID 26972000]; PPP6R1 (IntAct/BioGRID) [PMID 26972000]; PRDX3 (IntAct/BioGRID) [PMID 26972000]; PRDX6 (IntAct/BioGRID) [PMID 32707033]; PREPL (IntAct) [PMID 35914814]; PRKCB (IntAct/DIP/BioGRID) [PMID 11278382, 23371553]; PRKCD (IntAct/DIP/BioGRID) [PMID 10948194, 23371553, 26972000]; PRKCH (IntAct/BioGRID) [PMID 26972000]; PRKCI (IntAct/BioGRID) [PMID 26972000]; PRKDC (IntAct/BioGRID) [PMID 26972000]; PRR14L (IntAct/BioGRID) [PMID 26972000]; PRTG (IntAct/BioGRID) [PMID 26972000]; PSMB2 (IntAct/BioGRID) [PMID 26972000].
RIPK4 interacts with PSMC2 (BioGRID) [PMID 26972000]; PTGES3 (IntAct/BioGRID) [PMID 26972000]; PTOV1 (IntAct/BioGRID) [PMID 26972000]; PTPRK (IntAct) [PMID 35914814]; PURB (IntAct/BioGRID) [PMID 26972000]; RACK1 (IntAct/BioGRID) [PMID 32707033]; RADX (IntAct/BioGRID) [PMID 26972000]; RAF1 (IntAct/BioGRID) [PMID 26972000]; RANBP1 (IntAct/BioGRID) [PMID 32707033]; RB1CC1 (BioGRID) [PMID 26972000]; RBX1 (IntAct/BioGRID) [PMID 26972000, 29435596]; RCC1 (IntAct/BioGRID) [PMID 26972000]; RCC2 (IntAct/BioGRID) [PMID 32707033]; RFC5 (IntAct/BioGRID) [PMID 26972000]; RHOA (IntAct/BioGRID) [PMID 9199174, 32707033]; RHOT2 (IntAct/BioGRID) [PMID 26972000]; RIBC2 (BioGRID) [PMID 29435596]; RICTOR (IntAct/BioGRID) [PMID 26972000]; RNF138 (IntAct/BioGRID) [PMID 26972000]; RPAP3 (IntAct/BioGRID) [PMID 26972000]; RPL13 (IntAct) [PMID 35914814]; RPLP0P6 (IntAct/BioGRID) [PMID 26972000]; RPLP1 (IntAct/BioGRID) [PMID 26972000]; RPLP2 (IntAct/BioGRID) [PMID 26972000]; RPS27 (IntAct/BioGRID) [PMID 26972000].
RIPK4 interacts with RPS27L (IntAct/BioGRID) [PMID 26972000]; RTEL1 (IntAct/BioGRID) [PMID 26972000]; RUVBL2 (BioGRID) [PMID 29435596]; SAMHD1 (IntAct/BioGRID) [PMID 26972000]; SARS1 (IntAct/BioGRID) [PMID 26972000]; SCFD1 (IntAct/BioGRID) [PMID 26972000]; SCO1 (IntAct/BioGRID) [PMID 26972000]; SCO2 (IntAct/BioGRID) [PMID 26972000]; SDC2 (IntAct/BioGRID) [PMID 26972000]; SDC4 (IntAct/BioGRID) [PMID 26972000]; SDF2L1 (BioGRID) [PMID 26972000]; SDF4 (IntAct/BioGRID) [PMID 26972000]; SDHA (IntAct/BioGRID) [PMID 32707033]; SEC16A (IntAct/BioGRID) [PMID 26972000]; SEC61B (IntAct/BioGRID) [PMID 26972000]; SENP1 (IntAct/BioGRID) [PMID 26972000]; SEPTIN1 (BioGRID) [PMID 26972000]; SERPINA7 (IntAct/BioGRID) [PMID 26972000]; SERPINB3 (IntAct/BioGRID) [PMID 32707033]; SFXN2 (IntAct/BioGRID) [PMID 26972000]; SFXN4 (IntAct/BioGRID) [PMID 26972000]; SHMT2 (IntAct/BioGRID) [PMID 32707033]; SKP1 (IntAct/BioGRID) [PMID 26972000, 29435596]; SLC16A1 (IntAct/BioGRID) [PMID 26972000]; SLC22A4 (BioGRID) [PMID 33961781].
RIPK4 interacts with SLC25A1 (IntAct/BioGRID) [PMID 26972000]; SLC25A12 (IntAct/BioGRID) [PMID 26972000]; SLC25A13 (IntAct/BioGRID) [PMID 26972000]; SLC25A21 (IntAct/BioGRID) [PMID 26972000]; SLC25A22 (IntAct/BioGRID) [PMID 26972000]; SLC25A3 (IntAct/BioGRID) [PMID 26972000]; SLC25A5 (IntAct/BioGRID) [PMID 26972000]; SLC25A6 (IntAct/BioGRID) [PMID 26972000]; SLC27A4 (IntAct/BioGRID) [PMID 26972000]; SLC35E1 (IntAct/BioGRID) [PMID 26972000]; SMC1A (IntAct/BioGRID) [PMID 26972000]; SMC3 (IntAct/BioGRID) [PMID 26972000]; SMG5 (BioGRID) [PMID 26972000]; SMG7 (IntAct/BioGRID) [PMID 26972000]; SMTN (IntAct/BioGRID) [PMID 26972000]; SOD1 (IntAct/BioGRID) [PMID 32707033]; SPAG8 (IntAct/BioGRID) [PMID 32296183]; SPAST (IntAct) [PMID 35914814]; SQSTM1 (IntAct/BioGRID) [PMID 26972000]; SRPRA (IntAct/BioGRID) [PMID 26972000]; SSR4 (IntAct/BioGRID) [PMID 26972000]; ST13 (IntAct/BioGRID) [PMID 32707033]; STAM (IntAct) [PMID 35914814]; STIP1 (IntAct/BioGRID) [PMID 26972000]; STK26 (BioGRID) [PMID 26972000].
RIPK4 interacts with STK3 (IntAct/BioGRID) [PMID 26972000]; STK36 (BioGRID) [PMID 33961781]; STUB1 (IntAct/BioGRID) [PMID 26972000]; SV2A (BioGRID) [PMID 33961781]; TARS1 (IntAct/BioGRID) [PMID 26972000]; TBCA (IntAct/BioGRID) [PMID 32707033]; TBCB (IntAct/BioGRID) [PMID 32707033]; TBL2 (IntAct/BioGRID) [PMID 26972000]; TCF25 (IntAct/BioGRID) [PMID 26972000]; TECR (IntAct/BioGRID) [PMID 26972000]; TFB1M (IntAct/BioGRID) [PMID 26972000]; THBS3 (IntAct/BioGRID) [PMID 26186194, 28514442]; THRAP3 (IntAct/BioGRID) [PMID 32707033]; TIMM17A (IntAct/BioGRID) [PMID 26972000]; TIMM50 (IntAct/BioGRID) [PMID 26972000]; TKT (IntAct/BioGRID) [PMID 32707033]; TMEM109 (IntAct/BioGRID) [PMID 32707033]; TMEM201 (IntAct/BioGRID) [PMID 26972000]; TMPO (IntAct/BioGRID) [PMID 26972000, 32707033]; TNFAIP3 (BioGRID) [PMID 29718933]; TNPO2 (IntAct) [PMID 35914814]; TOMM70 (IntAct/BioGRID) [PMID 26972000]; TP53 (BioGRID) [PMID 26972000]; TRAF7 (BioGRID) [PMID 21903422]; TRAFD1 (IntAct/BioGRID) [PMID 26972000].
RIPK4 interacts with TRAP1 (BioGRID) [PMID 29435596]; TRIM25 (BioGRID) [PMID 36358656]; TRIM4 (BioGRID) [PMID 26972000]; TSC2 (IntAct/BioGRID) [PMID 26972000]; TTK (BioGRID) [PMID 26972000]; TUBA1B (IntAct/BioGRID) [PMID 26972000, 29435596]; TUBB (IntAct/BioGRID) [PMID 26972000, 29435596]; TUBB2A (IntAct/BioGRID) [PMID 26972000]; TUBB2B (IntAct/BioGRID) [PMID 26972000]; TUBB3 (IntAct/BioGRID) [PMID 26972000]; TUBB4A (IntAct/BioGRID) [PMID 26972000]; TUBB4B (IntAct/BioGRID) [PMID 26972000, 29435596]; TUBB6 (IntAct/BioGRID) [PMID 26972000, 29435596]; TUBGCP2 (IntAct/BioGRID) [PMID 26972000]; TUBGCP6 (IntAct/BioGRID) [PMID 26972000]; TUFM (IntAct/BioGRID) [PMID 32707033]; TXNDC5 (IntAct/BioGRID) [PMID 32707033]; TYK2 (IntAct/BioGRID) [PMID 26972000]; UBA1 (IntAct/BioGRID) [PMID 26972000, 32707033]; UBE2A (BioGRID) [PMID 33961781]; UBE2D1 (IntAct) [PMID 21931591]; UBE2N (IntAct/BioGRID) [PMID 32707033]; UBE3C (BioGRID) [PMID 26972000]; UBE4B (IntAct) [PMID 35914814]; UBL4A (IntAct/BioGRID) [PMID 26972000].
RIPK4 interacts with UCHL1 (IntAct/BioGRID) [PMID 32707033]; UCHL5 (IntAct/BioGRID) [PMID 26972000]; UQCRC2 (IntAct/BioGRID) [PMID 26972000]; VCP (IntAct/BioGRID) [PMID 33961781, 35914814]; VDAC1 (IntAct/BioGRID) [PMID 32707033]; VDAC2 (IntAct/BioGRID) [PMID 32707033]; VIRMA (BioGRID) [PMID 29507755]; VPS4A (IntAct/BioGRID) [PMID 26972000]; VWA5A (IntAct/BioGRID) [PMID 28514442]; VWA8 (IntAct/BioGRID) [PMID 26972000]; VWC2L (IntAct/BioGRID) [PMID 32296183]; WDR19 (IntAct) [PMID 35914814]; WDR48 (IntAct/BioGRID) [PMID 26972000]; WDR6 (IntAct/BioGRID) [PMID 26972000]; XIAP (IntAct/BioGRID) [PMID 21931591]; XPO1 (BioGRID) [PMID 26972000]; XPOT (IntAct) [PMID 26972000]; YME1L1 (IntAct/BioGRID) [PMID 26972000]; YWHAB (IntAct/BioGRID) [PMID 26972000, 28514442, 33961781]; YWHAE (IntAct/BioGRID) [PMID 26972000, 35271311]; YWHAG (IntAct/BioGRID) [PMID 28514442, 33961781]; YWHAH (IntAct/BioGRID) [PMID 26972000, 28514442, 33961781]; YWHAQ (IntAct/BioGRID) [PMID 26972000]; YWHAZ (IntAct/BioGRID) [PMID 26972000, 35271311]; ZNF281 (IntAct/BioGRID) [PMID 26972000].
RIPK4 interacts with ZNF469 (IntAct/BioGRID) [PMID 26972000]; ZNF507 (IntAct/BioGRID) [PMID 26972000]; ZNG1B (BioGRID) [PMID 33961781]; ZNRD2 (BioGRID) [PMID 26972000].